RASAL2 (Homo sapiens): relations recorded in MSigDB transcription factor motif sets

RASAL2 has its expression controlled by CDC5L; CEBPA; CEBPB; E2F1; E2F4; EGR1; EGR2; EGR3; GATA1; GATA4; GTF3A; HMGA1; HNF1A; HNF4A; LEF1; MEF2A; MTF1; PAX2; PAX4; PITX2; RB1; RUNX1; SMAD4; SP1; TCF3.
RASAL2 has its expression controlled by TEAD1; TFDP1; TFDP2; ZIC3; ZNF423.